NLRP11 (Homo sapiens): relations recorded in curated interaction databases

NLRP11 interacts with CRY1 (IntAct) [PMID 23133559]; USP7 (BioGRID) [PMID 36243803]; VIM (IntAct/BioGRID) [PMID 30021884].